ClinVar Gene-Phenotype Associations
Organism: Homo sapiens
Source: Harmonizome
SNP-phenotype associations curated by ClinVar users from various sources

Lesch-Nyhan syndrome: HPRT1
  OMIM mapping confirmed by DO. [SN]. (Human Disease Ontology, DOID_1919)
Auriculocondylar syndrome 2: PLCB4
Brugada syndrome 4: CACNB2
Methylmalonic aciduria cblB type: MMAB
  An organic acidemia that involves an accumulation of methylmalonic acid in the blood. (Human Disease Ontology, DOID_14749)
Metatrophic dysplasia: TRPV4
Arrhythmogenic right ventricular cardiomyopathy: DSC2, DSP, PKP2, TMEM43
  An intrinsic cardiomyopathy that is characterized by hypokinetic areas involving the free wall of the right ventricle, with fibrofatty replacement of the right ventricular myocardium, with associated arrhythmias originating in the right ventricle. (Human Disease Ontology, DOID_0050431)
Deafness, autosomal recessive 39: HGF
Severe congenital neutropenia autosomal dominant: ELANE
Alpha-fetoprotein, hereditary persistence of: AFP
Ciliary dyskinesia, primary, 21: DRC1
Brachydactyly type A2: BMPR1B, GDF5
Frontotemporal dementia and/or amyotrophic lateral sclerosis 2: CHCHD10
  A type of ALS caused_by mutation located_in CHCHD10 gene located_in chromosome 22. It is characterized by adult onset of either frontotemporal dementia and/or amyotrophic lateral sclerosis. (Human Disease Ontology, DOID_0060214)
Amish lethal microcephaly: SLC25A19
  Amish lethal microcephaly is a very rare syndrome characterized by extreme microcephaly and early death, within the first year. (Orphanet Rare Disease Ontology, Orphanet_99742)
Kartagener syndrome: DNAI1
  A primary ciliary dyskinesia that results from dysfunction of the cilia during embryologic development and is characterized by the triad of sinusitis, bronchiectasis and situs inversus with dextrocardia. (Human Disease Ontology, DOID_0050144)
IFAP syndrome with or without BRESHECK syndrome: MBTPS2
Charcot-Marie-Tooth disease type 2J: MPZ
Ciliary dyskinesia, primary, 15: CCDC40
Hemophagocytic lymphohistiocytosis, familial, 3: UNC13D
L-2-hydroxyglutaric aciduria: L2HGDH
  An 2-hydroxyglutaric aciduria that involves damage to cerebellum affecting movement coordination resulting in problems with balance and muscle coordination (ataxia). (Human Disease Ontology, DOID_0050574)
Syndromic X-linked mental retardation 16: FGD1
X-Linked mental retardation 90: DLG3
Neurofibromatosis, familial spinal: NF1
Hermansky-Pudlak syndrome 3: HPS3
Pitt-Hopkins-like syndrome 1: CNTNAP2
Ohdo syndrome, X-linked: MED12
Tay-sachs disease, juvenile: HEXA
Deafness, autosomal dominant 5: GSDME
Deficiency of UDPglucose-hexose-1-phosphate uridylyltransferase: GALT
Proopiomelanocortin deficiency: POMC
Combined oxidative phosphorylation deficiency 7: MTRFR
